# GO0005901 caveola

Organism: Homo sapiens
Source: miEAA, miRWalk GO mature

microRNAs (114):
- hsa-let-7a-5p
- hsa-let-7b-5p
- hsa-let-7c-5p
- hsa-let-7d-5p
- hsa-miR-1-3p
- hsa-miR-100-5p
- hsa-miR-101-3p
- hsa-miR-103a-3p
- hsa-miR-10a-5p
- hsa-miR-122-5p
- hsa-miR-124-3p
- hsa-miR-1256
- hsa-miR-125b-5p
- hsa-miR-126-3p
- hsa-miR-1262
- hsa-miR-128-3p
- hsa-miR-129-5p
- hsa-miR-130a-3p
- hsa-miR-130b-3p
- hsa-miR-132-3p
- hsa-miR-135a-5p
- hsa-miR-137-3p
- hsa-miR-143-3p
- hsa-miR-145-5p
- hsa-miR-146a-5p
- hsa-miR-148a-3p
- hsa-miR-148b-3p
- hsa-miR-149-5p
- hsa-miR-152-3p
- hsa-miR-155-5p
- hsa-miR-15b-5p
- hsa-miR-16-5p
- hsa-miR-17-3p
- hsa-miR-17-5p
- hsa-miR-181a-5p
- hsa-miR-181c-5p
- hsa-miR-182-5p
- hsa-miR-185-5p
- hsa-miR-186-5p
- hsa-miR-18a-5p
- hsa-miR-1908-5p
- hsa-miR-192-5p
- hsa-miR-195-5p
- hsa-miR-196a-5p
- hsa-miR-199a-3p
- hsa-miR-199a-5p
- hsa-miR-19a-3p
- hsa-miR-19b-3p
- hsa-miR-204-5p
- hsa-miR-205-5p
- hsa-miR-20a-5p
- hsa-miR-21-5p
- hsa-miR-211-5p
- hsa-miR-212-3p
- hsa-miR-214-3p
- hsa-miR-215-5p
- hsa-miR-217-5p
- hsa-miR-221-3p
- hsa-miR-222-3p
- hsa-miR-223-3p
- hsa-miR-23b-3p
- hsa-miR-26a-5p
- hsa-miR-26b-5p
- hsa-miR-27b-3p
- hsa-miR-28-5p
- hsa-miR-296-3p
- hsa-miR-302b-3p
- hsa-miR-302c-3p
- hsa-miR-302d-3p
- hsa-miR-30a-5p
- hsa-miR-30b-5p
- hsa-miR-30c-5p
- hsa-miR-30d-5p
- hsa-miR-31-5p
- hsa-miR-320a-3p
- hsa-miR-320b
- hsa-miR-324-3p
- hsa-miR-324-5p
- hsa-miR-326
- hsa-miR-331-3p
- hsa-miR-335-5p
- hsa-miR-338-3p
- hsa-miR-33a-5p
- hsa-miR-342-3p
- hsa-miR-34a-5p
- hsa-miR-34b-5p
- hsa-miR-34c-5p
- hsa-miR-372-3p
- hsa-miR-375-3p
- hsa-miR-3934-5p
- hsa-miR-423-3p
- hsa-miR-433-3p
- hsa-miR-455-3p
- hsa-miR-483-5p
- hsa-miR-484
- hsa-miR-504-5p
- hsa-miR-590-5p
- hsa-miR-615-3p
- hsa-miR-628-3p
- hsa-miR-652-3p
- hsa-miR-7-5p
- hsa-miR-744-5p
- hsa-miR-760
- hsa-miR-766-3p
- hsa-miR-769-5p
- hsa-mir-877
- hsa-miR-877-3p
- hsa-miR-92a-3p
- hsa-miR-92b-3p
- hsa-miR-93-3p
- hsa-miR-93-5p
- hsa-miR-940
- hsa-miR-96-5p
- hsa-miR-99a-5p
